Set: GTEx Skin 20-29 vs 40-49
Species: Homo sapiens
Database: Harmonizome dataset GTEx Tissue-Specific Aging Signatures
Description: aging signature described by "GTEx [Tissue] [Background Age] vs [Sample Age]" (Genotype Tissue Expression)
Set type: tissue sample
Association: gene-tissue sample associations by differential expression of gene across tissue samples
Measurement: gene expression by RNA-seq

Increased expression (1):
- PPFIA2 (PPFI scaffold protein A2)

Decreased expression (1):
- DNAJC5 (DnaJ heat shock protein family (Hsp40) member C5)
